MGA::EVX1
Homo sapiens, Harmonizome dataset JASPAR Predicted Human Transcription Factor Targets 2025

Link: https://jaspar.elixir.no/matrix/MA1960.2
Set type: transcription factor
Association: target gene-transcription factor associations predicted using known transcription factor binding site motifs
Measurement: association by computational motif search

Genes (1540):
H4C15, TMEM225B, H2BC4, H3C7, TRIM26, IQCJ, OR52E5, SPINT4, OR4F3, RAB3C, KRTAP2-2, KTN1, MGAT4A, OR8U3, FECH, MOBP, RRH, COQ8A, PCDHA3, TBC1D3G, DUT-AS1, SGCA, SYSRN, GABRP, DHDDS,
CTAGE8, TPCN2, DGKB, CCDC47, SASH3, KNL1, PTPRF, EPCAM, PNKD, IL3RA, SYT9, IQCK, CYP2C18, PMEL, GEMIN2, TSPY10, SCYGR7, CFAP73, ZNF391, KRTAP22-2, TMPRSS11B, CELA2B, CCR2, HSD3B1, OR10AD1,
KRTAP5-7, FRMPD4, NUP205, SEMA3E, ENTHD1, RNF10, PDE6D, OR2D2, BUB1B-PAK6, OR2T35, OR4F17, RNF180, OR10R2, CNGA2, TMEM9, RAB40A, FCRLB, SPSB4, CD300A, TAAR6, HAND1, TCP11L2, PRR23D2, OR51A2, PCSK5,
KRTAP4-6, TOX4, OR2C3, KRTAP11-1, DNAJB8, DDHD2, FMN1, RCAN3, TBC1D3E, HMGCS2, CXCL10, PCDHA5, ZSCAN30, HRNR, SULT6B1, TMEM212, SERPINB13, IQCF2, FBF1, REELD1, OR8K1, CAP1, OR5K4, LYZL1, GUCA1ANB-GUCA1A,
ZNF479, SGCG, PHF11, SLC38A1, COL4A5, NBPF4, ACSM3, ENTPD7, AADACL3, SMOX, VN1R5, OR51B2, ASB11, MVB12A, NRP2, A1CF, OR10J5, SLCO1B1, DSCAM, SSMEM1, COX7C, KLRC2, GOSR1, SLC35F4, SLC30A8,
ZACN, VNN1, REP15, CDH19, PTPRC, PRR20E, GLMN, INKA2, ADIG, OR8B4, PRPS1L1, ARL14EPL, FUT9, OR1S2, CRYGS, OR5B21, HNRNPCL4, SLCO1B3, USP25, CACNG8, KRTAP2-3, C5AR1, THG1L, ERICH3, CTAGE15,
IMPDH2, SERINC2, DIDO1, TNFRSF19, CCDC182, CTXN3, PPT2, HSD17B13, GFI1B, KRTAP24-1, SRCAP, LRP10, PARP15, TACR1, SLC4A1, RPRD2, GNLY, RAP1A, PDXDC1, VWA3B, METAP2, CDCA3, EPX, STK17A, TRMU,
H2AC4, HAT1, FXR1, RHCE, HOXA6, ZNF559, OR52I1, KRT12, BMP5, CUL1, ZNF662, MRAP2, ANKDD1B, TEX19, ARPP21, DAND5, INSL5, PROZ, TMEM17, OR4C12, OR5H1, ZBTB16, TTC32, PAICS, OGA,
PADI4, PCDHB14, TRIM51G, CER1, OR10X1, ALG10B, IL36B, NPSR1, IFI44L, KLRD1, GMNN, AMOTL2, TRIM15, TRIML1, SLC14A2, ZSCAN26, SLC25A27, CYP39A1, OR1Q1, YAE1, GABRG2, FMO3, TAX1BP1, TPH1, OR13C5,
TBC1D3K, ALG1L2, HSPA2, TSPAN6, SLC7A11, ZFYVE9, OR8A1, AGBL3, TMEM236, BCO2, TNIP1, PADI1, MAGEB10, MAGED1, ATMIN, NWD1, DCAF15, TTLL3, SOFU1, PRSS56, ACACB, PCDHA6, OR2L5, EEF1AKMT4-ECE2, ATP6V1G3,
GRAP2, SLC25A52, WSB2, ALG14, DKK2, FAM110A, SCN4A, TDRD7, CCN5, MX2, TMEM182, SLC67A2, CPA2, HSD17B4, PMS1, PRNP, CLRN2, LIPG, PRKG2, KRTAP10-8, PRR15L, H1-3, C1QTNF2, UTY, GLYAT,
PPP3CA, TEX47, AS3MT, SNX6, MPZL3, XRCC4, NCOA3, DGAT2, ZNF429, ITGB3, SOAT2, OR4K14, ASXL1, OAS3, COL4A6, PROC, SYMPK, GXYLT2, CCL23, CSNK2A2IP, UGP2, CLCA1, CFAP91, STARD5, ZNF317,
ANKRD53, FDCSP, ADGRL2, SLC60A2, ICOS, TMEM35A, TRHDE, ADH7, HRH2, CA3, OR2A4, FMC1-LUC7L2, IFT80, HYAL4, MRPL19, OR4D2, SNRNP40, DSPP, SCYGR3, LIPJ, CFH, TMEM247, STS, MRPL9, SLC25A23,
TEK, PLPPR2, EXOSC10, CLCN1, TTPAL, B3GALT2, FOXB1, NUBPL, LEPROT, LPL, KANK1, SFRP4, SSU72L1, OR8G1, ITCH, ABCB1, OR52L1, GTF2F2, METTL9, KRT40, CHRNB3, SSR3, TENM3, BPNT1, CWF19L2,
PYDC1, RIDA, XIRP2, CYP1A2, TMEM31, HIF1A, OR4M2B, SLC13A1, BCL2L2, EHBP1, HSD3B2, CEACAM21, NAV3, IL20RB, OR6C2, ANKS4B, CNTN1, TPGS2, CATSPER1, CENPS-CORT, ASB15, OR51I1, CYP4X1, MRPS22, KRT222,
ABCG2, ASDURF, RBMS2, SCN2A, FOLR3, CRLS1, ACP4, FABP1, DPP10, CALHM5, OR10C1, ATP11C, SPRR1A, RNF7, AKAP17A, HTR2B, CSPG5, CCR1, TMEM125, MYF6, ATP6V0A1, MS4A2, RAB6C, VMAC, CELF3,
PABIR3, ZNF830, DES, GYPE, ZFP42, CSE1L, KRTAP5-11, BST2, SINHCAF, GPR45, KRTAP21-1, OR6C3, MYRFL, HMHB1, HBS1L, MAGEB6, BZW1, GRIK5, CRIPTO3, AKAP14, ICE1, MORF4L2, NXF3, CCDC120, UQCRC2,
ZNF547, KLHL4, PFKFB2, OR56B2, GJB4, TEX12, CSF3R, FAM181A, IL2, LAMP5, PBOV1, SPNS1, POLR1A, DPEP1, CMTR1, DEFB4B, DNPEP, ATP6AP2, NAA11, PCDHA13, NUBP2, RNASE9, DOCK3, KRTAP19-2, H2AC11,
POLR2I, DEFB110, SYT8, PSORS1C1, ZNF417, FGL1, FOXD4L4, FOXD4L3, TCN1, LYZ, FHL5, AREG, GULP1, HIKESHI, EVI5, MPP2, ARHGEF25, MRPL33, SLC22A9, P2RY14, TCAIM, SLC40A1, RIPPLY1, CSF2RA, CUL9,
SYNPO2, S100A6, ZNF30, VTA1, PHC1, IGFL1, RNF11, NGLY1, CDX1, IFT54, HOMER2, NDFIP2, OR2T6, TMCO5A, SERPINB12, KRTAP5-10, MED11, MS4A6E, KCNJ1, ARHGEF7, H3C13, GREM1, LTA4H, SCP2D1, IL21R,
GPR52, SNX10, IMPG1, MIPEP, CD101, PSKH1, ABCA10, LIPM, LMNTD1, RNASE6, LRRC66, TAF11L2, SLC5A8, VCX, PIK3C2G, YIPF1, POU2AF3, TAS2R7, HNRNPM, EEF1AKMT1, KIR2DL4, TRO, PRDM9, CKAP2, RNF41,
PDE8B, PRELP, EXO5, UQCRH, BFAR, PARN, BCHE, CHI3L1, CTDNEP1, NQO2, UBN2, TRIM22, NECAP1, MRAS, MYH10, CNTRL, FSIP1, PMFBP1, OR51A4, DMAP1, KRTAP20-1, MMP7, GDF10, SAE1, PHYH,
GMEB1, SLC5A10, EVI5L, P2RY13, SCGB1C2, ABCF1, COLEC10, TMED7-TICAM2, CRY2, VWA5A, CLPS, PACC1, JCHAIN, ALAS2, SLC19A1, HMGXB3, ISL2, CSNK1A1L, SPINK5, RASSF3, TRIM42, RTBDN, CFHR5, SSPN, ZDHHC13,
ZNF845, GATC, TRIAP1, CCAR2, SLF1, IL6R, ARHGEF9, CCDC171, HLA-DRB1, GOLGA4, TCHHL1, RUNDC3A, TGFBR2, THBS2, STOML3, SCYGR4, AKAP6, PDHB, POU6F2, ZNF275, KLRF2, OR9I1, RPF2, TAS2R8, PKN2,
SLC25A44, MSI2, MBD3L4, NBPF12, MDM2, NEXN, TRIM39-RPP21, RPL27, PLEKHA3, ERCC1, HSD3B7, RAB40AL, ANKRD42-DT, THSD4, CDH11, THRSP, RPL10A, SPOCK1, SLFN14, KLHL15, ROPN1L, PLB1, DEFB109B, OR2T7, SND1,
TTC39C, CCDC172, OR5F1, RIOK3, NUS1, SLC35B1, INSC, DYTN, SOWAHA, KRT83, GIMAP7, SACS, ZMYND11, GTPBP8, FSHB, ASB12, DNAJB6, NLRP8, THEMIS, HADHB, TMEM40, ENC1, GDF3, HELT, PLK2,
CROT, ADIPOR2, CAND2, H4C7, GLIPR1L1, SRP9, PTGS1, OR2T4, TMEM89, DDO, CYP2C19, NUFIP2, LAYN, ZNF17, PDHX, TMEM67, MCU, MSRA, CAMLG, GSTA2, ATF3, SMR3B, PDK2, NUDCD1, IFRD1,
NPNT, ERC2, FCGBP, CSTPP1, GPRC6A, TAC4, PPP1R36, GK2, ATAT1, ADAM30, CD1C, OR2S2, HBE1, OR51B5, HBG2, OR8D2, F9, FAM177B, TBC1D19, SLC10A2, DUSP6, SPMIP8, ESCO2, PLEKHH2, CCDC81,
UBR2, EI24, HAPLN1, OR8I2, SDR16C5, HMBS, GPRC5A, UPRT, DRC1, CCNH, PXYLP1, PAX4, SYNGAP1, OR5H14, ARF4, RERG, SNURF, PSMC3IP, LACTBL1, ADGRD1, OR6N2, OTOP2, USH1G, TIMP3, OR10T2,
OR5AC2, RSPH9, PIGR, PCDHB13, ANO5, OR5T1, TSSK2, HTR3E, DNAJC21, PFKFB1, GPR18, SERPINA4, SERPINA5, NPRL2, CYB561D2, RPS19BP1, HSD17B8, ZNF559-ZNF177, TRIM51, CABP5, FANCE, RTL3, TMEM145, PSMA6, PCDHB2,
FJX1, XPNPEP2, CITED2, GPS1, SRPK2, TRPM8, LY6G5B, HMGB1, MYH4, PIGT, SH3RF2, THNSL1, AMY2A, OXT, CFAP221, REXO2, PWWP3B, PNPLA8, CCNA1, PROX2, B3GNT5, SLC25A46, TRIM29, SLC38A6, TRMT5,
PLET1, NGDN, DHRS7C, FEZF2, KLRC4-KLRK1, KLRC4, LRRC17, NPIPB9, GRXCR1, XAGE1A, NME7, BLZF1, FAM151B, LITAF, GATAD2B, PCDHGA4, KRABD5, GPD2, AOX1, BNIP5, STX19, TTK, GPC5, PDLIM1, IFNAR2,
PFKM, OR8B3, DUSP28, AGXT, CYB561A3, RTN4, ZNF112, OR13C2, GRID2, FAM78B, SRFBP1, VBP1, OR5H15, PMCH, BRMS1L, PGBD1, MACIR, NPEPPS, LYZL2, CNTN6, MRPL48, KRTAP13-4, NTS, CGB5, SLC39A10,
PRAC1, AGBL1, CD27, GALNT3, DYNLT5, ZSWIM1, TBCA, E2F3, MEIS1, TIMM10B, ARFIP2, PGM5, CDCA4, SYT1, ODAM, LSM12, ZNF892, AXIN2, CYP4F22, ASPG, AK8, TMPRSS15, PAPOLB, DCTN6, GKN1,
UCMA, CASQ1, USP28, SSBP1, CA14, PCDHGA6, OR2A7, PYDC5, BLVRA, LBR, OAS2, PRCP, TCEAL1, PODNL1, FBXL15, KLHDC2, FUNDC2, PSMC1, RBAK-RBAKDN, CBLL1, MXD1, LCE2D, XAF1, DDIAS, MOGAT3,
OR1J1, MIS12, OR6M1, FCHSD1, TAF11L7, ST3GAL5, SLC22A1, HOXA3, RBM33-DT, TINAGL1, NTNG2, TUBB2B, GSG1, FDXACB1, SMAD4, PCDHA8, FHIT, ZCCHC17, SORL1, AKAP7, CLDN14, PGK2, LGI1, PDE1A, IPO5,
GPR171, FASN, ZNF763, CHGA, PFDN5, PPEF2, PKD2L2, MLIP, CNGA3, HIGD2B, BBS4, PWP1, TCOF1, GRWD1, ZSWIM8, PLEK, SPADH, SEC16B, TAF11L14, GATA3, SPATA19, STK25, IL17RB, OR2A5, OR5D13,
MIPOL1, LILRA2, ANKFN1, FPGT-TNNI3K, OCRL, SSU72L4, TRIM64, ARHGEF10L, HLA-DQB2, RPS4Y2, RUNX2, POLR3E, ZNFX1, RNF133, MCHR1, CAVIN4, CYP2C9, ZFAT, PP2D1, OR5AN1, GPAT3, R3HDM1, STRIP1, TBCB, TRIM49D2,
COX16, SYNJ2BP-COX16, TMEM138, MAPRE2, SOS1, SDHD, TIMM8B, F13B, SLC11A2, KIAA1328, RPUSD3, HRH4, OR2M2, LRRTM3, FRMD4A, DENND4A, RHOXF1, TMEM140, SAXO4, OR11H6, NUP54, TCERG1, MMP13, OXSM, GJA10,
PCNX1, SGCZ, OR2L2, CALD1, PSMF1, VPS72, ACSF3, OR8J2, KCNJ13, KRTCAP2, IL12A, SFXN5, ARL13A, TMEM14A, GALNT5, CCL28, EVI2B, KRTAP3-1, NXT2, HTR3B, SLC23A1, OR6C70, OR6C76, USP20, ZNG1F,
OLFM4, OR2L3, RETNLB, STK38L, SYNGR3, RAB32, PDK4, SLC35G1, PRRG3, KLB, ZNF678, LYPLA1, PTPRJ, GNAI3, ZNF546, OR6K2, SULF1, KMO, TENT5D, MITF, HOXB5, ZBTB43, PGM2L1, CACNA1A, TRIM6-TRIM34,
LCE7A, TUBA8, FETUB, OR2T5, SIGLEC1, CYTH4, GREM2, POLA1, KCNJ2, RFLNB, GABRA1, MPEG1, REST, P3R3URF, LNCEGFL7OS, TSPAN32, TLR4, NYAP2, OSCP1, IL2RG, CACHD1, METTL2A, METTL2B, SORBS2, CEP44,
ETNK1, OCM2, ARHGAP40, SSR4, LIMA1, MGST2, DENR, PID1, PPDPFL, DRAXIN, TSBP1, KRTAP9-1, METTL6, MARVELD1, DDI1, TM7SF3, IL18, RCCD1, PDE4DIP, ZNF395, CRACR2A, ATG9B, OR10K2, MEST, TMEM126A,
ADGRE1, SIGLEC7, MIURF, C1QTNF1, KIFBP, ZNF689, SPINK8, MYOM1, FZD6, PATE2, TRAT1, MSTN, PRPF38B, DNAJC25, DNAJC25-GNG10, RPL35A, AMY1A, OSBPL6, OR1D5, B3GNT7, LRRC19, KCNG2, RNF14, LGALS3, OR4A16,
OR8J3, EMCN, CLEC20A, VPS33A, ARMC8, DDI2, GPR34, TESPA1, CPA4, SCHIP1, OR8B2, GSK3A, SLC5A4, PMM2, SOX6, CD86, OAZ3, ABI2, CCM2, SMAD5, ZFP1, PPRC1, PTMS, ATG7, CATSPER2,
STAT5A, OR6A2, PPP1R3A, TSHZ2, GNE, CA5B, PPP2CB, TRIM46, H2AC12, GEN1, PHF6, CRADD, NOPCHAP1, SGPP2, B4GALT3, GOLGA6L6, GOLGA6L1, GOLGA6L24, GOLGA6L26, CCDC27, VHL, SRP68, OR5B17, SYT12, ABCC1,
REEP3, PABIR2, ZNF75A, KRTAP10-12, NCR1, TDO2, TM9SF4, KRTAP20-2, DUSP19, PAPSS2, OR1L6, KDM5D, HTR3C, SLC24A4, PRSS57, LIPK, SETMAR, SOD3, EIF6, CD7, EXOC6, FAM13C, QTRT1, FBXO27, CTF1,
SPINK1, IL15, TMEM167A, NIT2, SLC25A18, FCRL1, SCGB1A1, SLC22A13, GPRASP1, PRPF40B, EFCAB5, SYTL5, KIF5C, TTC14, OOSP1, ZRANB1, CRYAB, ID4, PAGE4, IAH1, CMC4, GPX6, AMPD3, PKMYT1, GCG,
PJA2, SATB1, VWF, CHCT1, ZPBP, PLAT, PAFAH1B3, MDFIC2, CDH15, OR5W2, HSFY2, RAB42, ARK2C, SPAAR, TRIM38, ZNF621, H2BC9, SAC3D1, OR52R1, SLC47A2, MRTFB, SGCD, LMNB1, NEBL, UGT2B17,
GFRAL, ZNF81, TMEM109, IFT56, TMEM181, IFIT3, SAA4, ARHGEF10, PIK3R4, WAS, ARMC3, CCDC181, TAS2R39, SNX24, YY1, EIF4A2, NDUFB2, SCYGR5, TRMT9B, LOXL1, SLC35A3, PCDHA11, PLEKHO1, AMBP, CCDC62,
AGAP3, COL3A1, SLC22A24, MSH5, PFN2, GTF2I, SLC4A2, INTS15, TMEM207, DEFB112, VAMP4, METTL4, NDC80, TTPA, OR7G1, CRISP2, PHOSPHO2, KLHL23, CFAP210, OR7G3, MRPL40, MBNL2, AFM, EIPR1, FGF13,
ARMCX5-GPRASP2, GC, PCNA, BCAN, DTNA, LCE2C, CTAGE9, CTAGE6, SCYGR2, ZNF155, MESP2, CAPN1, CST1, FREM1, BEND4, SEC14L3, EEF2K, CRYBB2, DEFB125, BTG4, HOATZ, TOM1, TUSC3, CPLX4, NPHP1,
PIR, GNG2, PGM1, OR5D18, SLC6A7, CAPSL, KLHL41, VPS26C, AGMO, NUP133, MOGAT2, IPPK, SLC51B, ERVK3-1, DENND6A, OR2D3, ZNF782, TAFA1, FNDC5, TFPI, PCNX4, SMU1, ASIC2, FAM3C, OR2T11,
EIF4EBP2, ZC3H12D, GNAI1, L3MBTL2, OR1E2, WFDC10A, MAGEC1, CENPW, HTR1A, DPPA3, KCNJ8, PTPRQ, TASOR2, TERF2, HBP1, OTX2, IGFBP5, LAMC3, LPIN1, MACROD2, LY6G6F, INTS8, USP11, RNF223, PLAU,
CDC73, IL17RD, STK32A, ARHGAP33, PPIAP39, PDYN, ZCRB1, MTR, GP1BA, GRIN2D, KDELR1, OR4B1, HNRNPCL1, VCL, OR2T8, DEFB128, KIAA2012, PHF14, PDZRN4, SPACA5B, CD180, SNCG, DDX20, FAT2, OTOGL,
SRPRB, CHRD, CD84, LIN28B, EMP1, TXNDC9, OR12D3, NTRK2, MRO, OR2T34, MRPL18, OCIAD1, SEM1, GRAMD1B, SPINK4, ZNF705B, FOXB2, ALOXE3, PRR30, ACOD1, SLC22A7, VDAC2, C1QTNF8, CEP15, ZXDB,
BCL11B, NTRK1, TMEM242, RNASE3, ZNF560, KLHL10, CYSTM1, HNRNPH1, ZNF160, COPS8, NEK7, FLG2, TREML2, OR52K1, PSMD1, ENPP6, FOXR1, ERLIN2, RNF139, TIRAP, OR1G1, SLC49A4, CPXM2, TJAP1, KLRB1,
OR9H1, NYX, UTP23, LOC101928965, CHIA, SLC2A10, PSMD11, TRIM72, NME2, COX8C, FBXO4, CHST7, SRPX, ITGAM, SLC43A3, OR4F29, OR4F21, OR4F16, ANXA7, ZNG1C, MORN3, TBC1D12, ZNRF3, PMF1-BGLAP, OR4K1,
SEH1L, RASD2, CCDC191, DNAJC24, DCDC1, CCDC190, MMP3, LSM11, CYP2U1, TCEAL2, ZNF572, FAM228B, SF3B6, NEUROD6, DNTT, ASMT, ASCL3, GPC2, STAG3, SLC48A1, USP5, EFEMP2, CXXC5, MEX3C, ELMOD3,
SERF1A, SERF1B, CSHL1, CSH2, SHLD2, ZNF727, CRIPT, MRAP, VANGL2, OLFML1, CCDC12, DIAPH3, HDX, SLC9C1, CXCL11, ZNF564, RTL8C, PTHLH, MC2R, GPIHBP1, NPIPA8, TRAPPC3L, CD320, OR56A4, PEPD,
ZNG1A, PCDHB9, SOAT1, MIX23, FABP6, RAB11A, R3HCC1L, ZNF365, KRTAP7-1, LCT, ACTBL2, TMEM8B, ZNF502, NDUFS4, CD109, TRPS1, GPBP1, LINC02762, CGRRF1, SUMO4, PARVB, TNMD, CIITA, KIF4B, PCDHB16,
PCDHGB7, TMEM45A, KIAA1958, SMPDL3A, TTC7A, PTP4A1, IL6ST-DT, KIF4A, BCAS2, PPP1R3B, LIN9, PM20D1, LANCL1, BARHL2, ERGIC3
